Organism: Homo sapiens
Source: Enrichr library Rummagene transcription factors
Set type: gene sets mined from supplementary tables of open-access papers
Resource: https://rummagene.com/

Genes (99):
AAK1, ABI2, AK1, ARL4C, ATG16L1, ATP8B2, BCL11B, BCL9L, BCR, BICDL1, BMPR1A, BTBD6, BUB3, CA5B, CALM1, CCDC136, CCDC184, CCDC85C, CCSER2, CD96, CDC25B, CDC50B, CHD3, CLDND1, CLSTN1,
CNPY4, CRBN, DLG3, DOCK9, DRC2, ENO2, EVA1C, EVL, FBXO32, GALNT12, GATA3, GPRIN3, GRAMD2B, HAUS3, HELB, ITK, JMY, KIF21A, KIF22, KIF3A, KLF12, LAT, LCK, LIME1, LPIN1,
LTBP3, MAP3K12, MGAT4A, MLLT3, MLLT6, MTFP1, NAP1L2, NAP1L3, NEO1, NMT2, NPTXR, ODF2L, PCBP4, PGRMC2, PIK3R1, PLCD1, PLEKHA5, PNMA1, POGLUT3, PRKCH, PRKCQ, RASA3, RASGRP1, RIC8B, RORA,
S1PR1, SIGIRR, SLC39A13, SPEF2, SPOCK2, SUPT3H, SV2A, TBC1D10A, TC2N, TCAF2, TCAF2C, TNFAIP3, TNIK, TNRC6C, TRAF1, TSHZ1, TTC39B, ULK3, WDR54, WNT10B, WWP1, ZNF365, ZNF831, ZSWIM5

Gene set: PMC4580625-pone.0138726.s006.xlsx-Immune Molecular modules-GATA3 Mod GATA3
Study: PMC4580625
